GO term: pyrimidine nucleotide binding
Species: Macaca mulatta
Database: Gene Ontology annotations
Description: Binding to a pyrimidine nucleotide, a pyrimidine nucleoside esterified with (ortho)phosphate.
Identifier: GO:0019103
Parent terms: is a nucleotide binding
Child terms with annotated genes: pyrimidine deoxyribonucleotide binding (1); pyrimidine ribonucleotide binding (1)
Aspect: molecular function
Evidence codes: IEA electronic annotation

Genes annotated directly (1):
- NT5C (5', 3'-nucleotidase, cytosolic): enables, IEA

Further genes annotated to more specific terms (2):
MTPAP, DCTPP1
